Set: TG(18:2(9Z,12Z)/22:5(4Z,7Z,10Z,13Z,16Z)/22:6(4Z,7Z,10Z,13Z,16Z,19Z))
Species: Homo sapiens
Database: Harmonizome dataset HMDB Metabolites of Enzymes
Link: http://www.hmdb.ca/metabolites/HMDB52739
Set type: metabolite
Association: protein-metabolite associations by manual literature curation
Measurement: association by literature curation

Genes (34):
APOA5, CES1, MOGAT3, LIPE, CPT1B, P4HB, MOGAT2, PLB1, PNPLA4, APOA4, PNLIPRP2, APOE, DGAT2, CPT1A, LIPF, PNLIPRP1, LIPG, CETP, APOB, PNPLA3, MOGAT1, PNLIP, LIPA, MTTP, MGLL,
APOC3, CPT2, LPL, APOA1, CD36, SLC27A1, DGAT1, CEL, LIPC
